# amelogenesis imperfecta type 1E

Organism: Homo sapiens
Source: GenCC gene-disease validity submissions

Genes (1):
- AMELX (amelogenin X-linked): strong (x-linked, Ambry Genetics); strong (x-linked, Labcorp Genetics (formerly Invitae)) PMID:1483698 PMID:7599636; strong (x-linked, PanelApp Australia) PMID:1483698 PMID:1916828

Identifier: MONDO:0010521
